Disease: autosomal recessive intellectual developmental disorder 58
Species: Rattus norvegicus
Database: Rat Genome Database disease ontology annotations
Description: An autosomal recessive intellectual developmental disorder that has material basis in homozygous or compound heterozygous mutation in the ELP2 gene on chromosome 18q12.
Identifier: DOID:0081220
Synonyms: ELP2-RELATED CONDITION; ELP2-RELATED DISORDERS; INTELLECTUAL DISABILITY, AUTOSOMAL RECESSIVE 58; Mental Retardation, Autosomal Recessive 58; MRT58
Parent terms: is a autosomal recessive intellectual developmental disorder
Evidence codes: ISO sequence orthology

Genes annotated directly (1):
- Elp2 (elongator acetyltransferase complex subunit 2): ISO from OMIM; ISO from ClinVar PMID:25741868
